Relations of Homo sapiens PLPP6 in curated interaction databases, through Pathway Commons

PLPP6 interacts with AMIGO1 (IntAct/BioGRID) [PMID 32296183]; AQP6 (IntAct/BioGRID) [PMID 32296183]; AQP8 (IntAct/BioGRID) [PMID 32296183]; BTN2A1 (IntAct/BioGRID) [PMID 32296183]; BTNL9 (IntAct/BioGRID) [PMID 32296183]; C16orf92 (IntAct/BioGRID) [PMID 32296183]; CD79A (IntAct/BioGRID) [PMID 32296183]; CFTR (IntAct) [PMID 26618866]; CIAO2A (IntAct/BioGRID) [PMID 32296183]; CLDN15 (IntAct/BioGRID) [PMID 32296183]; CLDN9 (IntAct/BioGRID) [PMID 32296183]; CLEC4M (IntAct/BioGRID) [PMID 32296183]; CLN5 (IntAct/BioGRID) [PMID 32296183]; COMT (IntAct/BioGRID) [PMID 32296183]; CREB3L1 (IntAct/BioGRID) [PMID 32296183]; CUL3 (BioGRID) [PMID 35563538]; DDX39A (BioGRID) [PMID 32393512]; EBP (IntAct/BioGRID) [PMID 32296183]; ESR1 (IntAct/BioGRID) [PMID 31527615]; FAM174A (IntAct/BioGRID) [PMID 32296183]; FAM209A (IntAct/BioGRID) [PMID 32296183]; FAM210B (IntAct/BioGRID) [PMID 32296183]; FKBP7 (IntAct/BioGRID) [PMID 32296183]; FNDC9 (IntAct/BioGRID) [PMID 32296183]; FXYD3 (IntAct/BioGRID) [PMID 32296183].
PLPP6 interacts with GJB5 (IntAct/BioGRID) [PMID 32296183]; GKN1 (IntAct/BioGRID) [PMID 32296183]; GORAB (IntAct/BioGRID) [PMID 32296183]; GPR182 (BioGRID) [PMID 33961781]; GPX8 (IntAct/BioGRID) [PMID 32296183]; HSH2D (BioGRID) [PMID 25814554]; IL10RA (IntAct/BioGRID) [PMID 32296183]; IL13RA2 (IntAct/BioGRID) [PMID 32296183]; INTS12 (BioGRID) [PMID 33961781]; KASH5 (IntAct/BioGRID) [PMID 32296183]; KIF14 (BioGRID) [PMID 31586073]; LAYN (IntAct/BioGRID) [PMID 32296183]; LDLRAD1 (IntAct/BioGRID) [PMID 32296183]; LRRC15 (BioGRID) [PMID 33961781]; MMGT1 (IntAct/BioGRID) [PMID 32296183]; MS4A3 (IntAct/BioGRID) [PMID 32296183]; MUC1 (IntAct/BioGRID) [PMID 32296183]; NCR3LG1 (IntAct/BioGRID) [PMID 32296183]; PDGFRA (IntAct/BioGRID) [PMID 32296183]; PDZK1IP1 (IntAct/BioGRID) [PMID 32296183]; PHACTR3 (IntAct/BioGRID) [PMID 32296183]; PRLR (IntAct/BioGRID) [PMID 32296183]; PVR (IntAct/BioGRID) [PMID 32296183]; RETREG3 (IntAct/BioGRID) [PMID 32296183]; RNF170 (IntAct/BioGRID) [PMID 32296183].
PLPP6 interacts with RNF5 (IntAct/BioGRID) [PMID 32296183]; SEC11C (IntAct/BioGRID) [PMID 32296183]; SHISAL1 (IntAct/BioGRID) [PMID 32296183]; SIGLEC12 (IntAct/BioGRID) [PMID 32296183]; SLC7A14 (IntAct/BioGRID) [PMID 32296183]; SMAGP (IntAct/BioGRID) [PMID 32296183]; SOCS4 (BioGRID) [PMID 25814554]; SSMEM1 (IntAct/BioGRID) [PMID 32296183]; STX1A (IntAct/BioGRID) [PMID 32296183]; SYNE4 (IntAct/BioGRID) [PMID 32296183]; SYNPR (IntAct/BioGRID) [PMID 32296183]; TMEM106C (IntAct/BioGRID) [PMID 32296183]; TMIE (BioGRID) [PMID 32296183]; TNFRSF10D (IntAct/BioGRID) [PMID 32296183]; VSIR (IntAct/BioGRID) [PMID 32296183].